# microtubule (GO:0005874)

Organism: Gallus gallus
Source: miEAA, GO Annotations indirect mature

microRNAs (2):
gga-miR-199-5p, gga-miR-23b-5p
